ZFAT (zinc finger and AT-hook domain containing)
Homo sapiens, ChEA3 tissue library, brain

Content: genes co-expressed with the factor in samples of this tissue

Co-expressed genes (300):
RDH16 DEFB121 GADL1 AL023806.1 ZNF471 AC009313.2 TIGD1 AC008072.1 CAPS2 TPH2 ZC3H11D ASTN2 KYNU TRAPPC3L CFAP69 RPAP2 OR7E149P FAM241A AKR1B15 HTN1 RP1-76C18.1 ALPK1 CCDC125 LDHAL6CP WDPCP
FRK AC092638.2 C4BPB ANKRD20A19P MIPOL1 PARP15 ATP10B ERVW-1 REXO1L1P ZNF519 ACOT11 INTU ZSCAN30 RP11-484L7.2 ARHGAP15 SLC22A25 RP11-153M7.3 TMEM212 EPPIN XAF1 SCART1 HTN3 DELEC1 FMO5 IGFL4
MCTP2 POTEC KCNE4 BLOC1S6 LINC02898 MORC4 CTD-2554C21.2 TPTEP1 FBXO15 CFLAR RP11-526A4.1 TECRL SFT2D2 NXNL2 CYSLTR1 RASEF TMEM182 FSIP2 TBC1D8 SHISA9 SULT1B1 RP11-536C10.3 RP11-124L9.2 KMT2C TCAF2
EFCAB3 CSPG4P12 APOL4 RP11-32B5.2 MYOM3 MYLK3 ADAM32 NOPCHAP1 EFCAB6 ATP9B SLC30A2 SZT2 RP11-749H20.3 ZNF670-ZNF695 ANKRD36BP2 KLRD1 AP002962.1 BMS1P1 TMEM45A CLN5 VNN3P SHC4 ACSM2A ANKRD36 NEDD4
ABCC9 TSC1 EYS ANKRD36C ABCA9 HTRA4 GALR1 ABHD12B FAM228B SHPRH UGGT2 ASB3 CCDC122 DNAH7 FCRL5 ZNF638 RP11-568K15.1 SOD2 MAB21L3 ASB4 CYSLTR2 AC007326.1 ORC4 SPATA6L RP11-455G16.1
CPLANE1 ADH4 RP11-453N18.1 ACSM2B TBC1D8B DNM1P51 WHAMMP3 SLFN12L MYORG RP5-1000K24.2 KPNA5 REDIC1 GCSAML SLC14A2 REL SPTLC3 PATE4 DPYSL2 TEX35 SUMF1 CHD9 CYB5R4 ABO UNC79 CCDC30
ADAMTSL3 POU5F2 KCNV1 ODF2L B4GALNT2 CYP3A5 TTN PUS7L HELB KIAA1328 WTIP OPRM1 TOGARAM2 ANKLE1 UGT2A1 AC009060.1 DNAH6 ZNF736 RGPD5 OPHN1 CCDC90B ZNF518A CTCFL MAGI2 DMD
HSD17B2 REV3L GLG1 RP11-321E8.8 RP11-9J18.1 ZNF292 AKAP13 BIRC6 DNAJC10 CA5B ZNF532 FRYL PTPN4 CEP290 SNX18P3 HSD17B1P1 CFAP54 OPRD1 TFPI FAM47E TBC1D32 CCDC144A HYDIN2 EFHC1 BAZ2B
N4BP2L2 NPAP1 TMC2 RAPGEF2 TAOK1 AC024560.3 CRACR2A TRIP11 TANC2 TP53BP1 BMS1P2 RP4-635E18.9 SLC5A1 MX2 PCDHA4 KIR3DX1 DPY19L2P2 DZIP3 RP11-203I2.2 PPP1R12A PPIP5K2 UGT1A1 ANKRD10 ABCA6 DMTF1
IQCF3 PDE6A SMG1P1 GLB1L3 PARGP1 BLTP1 TACR2 POLR2J3 ZNF37A HDAC9 RP11-307A17.2 ADGRE2 LRRTM4 CCDC144BP INSL6 ACSF3 GRM7 NAV3 RP11-646I6.3 APELA GBP4 TCF4 PBOV1 NYAP2 NDE1P2
PHIP CCDC88A CATSPERB VPS13B GLIPR1L2 EYA3 DIP2C-AS1 AGBL4 GFI1B TNRC6B DPYD NTRK3 NBEAL1 C8orf34 GTF2IP7 TRAPPC11 CDH12 FAM231D IYD RP11-386I23.1 KLF8 MPDZ DPY19L2 PPP6R3 AOPEP
GSTO2 NUDT3 DDX5 WHAMMP2 TRPM7 ADGRB3 AMD1P4 CDC42BPA CARINH ANXA4 DGKA TTC34 NPIPA7 RFX2 RP11-169L17.3 HACE1 USP34 JMJD1C MPV17L MCF2L2 NBEA ADGB PCM1 CSNK1A1 LCLAT1
